# Velopharyngeal Insufficiency

Organism: Homo sapiens
Source: Rat Genome Database disease ontology annotations
Evidence codes: IAGP association of genotype and phenotype

Failure of the SOFT PALATE to reach the posterior pharyngeal wall to close the opening between the oral and nasal cavities. Incomplete velopharyngeal closure is primarily related to surgeries (ADENOIDECTOMY; CLEFT PALATE) or an incompetent PALATOPHARYNGEAL SPHINCTER. It is characterized by hypernasal speech.

Genes annotated directly (15):
- COL2A1 (collagen type II alpha 1 chain): IAGP from ClinVar PMID:25741868
- POC1A (POC1 centriolar protein A): IAGP from ClinVar PMID:25741868
- KMT2C (lysine methyltransferase 2C): IAGP from ClinVar PMID:25741868
- SELENON (selenoprotein N): IAGP from ClinVar PMID:12192640; IAGP from ClinVar PMID:17576681; IAGP from ClinVar PMID:25741868
- IRF6 (interferon regulatory factor 6): IAGP from ClinVar
- LAMA1 (laminin subunit alpha 1): IAGP from ClinVar PMID:25105227
- ANKRD11 (ankyrin repeat domain 11): IAGP from ClinVar
- SETD5 (SET domain containing 5): IAGP from ClinVar PMID:25741868
- HNRNPK (heterogeneous nuclear ribonucleoprotein K): IAGP from ClinVar PMID:25741868
- SCN2A (sodium voltage-gated channel alpha subunit 2): IAGP from ClinVar PMID:28492532
- EFTUD2 (elongation factor Tu GTP binding domain containing 2): IAGP from ClinVar PMID:25741868
- WBP11 (WW domain binding protein 11): IAGP from ClinVar PMID:25741868
- AFF2 (ALF transcription elongation factor 2): IAGP from ClinVar
- CNTN6 (contactin 6): IAGP from ClinVar PMID:21681106
- KMT2D (lysine methyltransferase 2D): IAGP from ClinVar PMID:21280141

Identifier: DOID:9008682
Synonyms: Inadequate Velopharyngeal Closure; Palatopharyngeal Incompetence; Velopharyngeal Closures, Inadequate; Velopharyngeal Incompetence
Parent terms: is a Mouth Abnormalities; is a Pharyngeal Diseases
